# dilated heart ventricle

Organism: Mus musculus (genes given as human orthologs)
Source: Harmonizome dataset MPO Gene-Phenotype Associations
Set type: phenotype
Association: gene-phenotype associations from phenotyping studies of knockout mice
Measurement: association by various assays depending on phenotype

the luminal space of the lower chambers of the heart is increased in volume or area, usually with an increase in contained fluid (Mammalian Phenotype Ontology, MP_0008022)

Genes (96):
- MEF2A (myocyte enhancer factor 2A)
- AIFM1 (apoptosis inducing factor mitochondria associated 1)
- OPA3 (outer mitochondrial membrane lipid metabolism regulator OPA3)
- PDCD1 (programmed cell death 1)
- PPP1R13L (protein phosphatase 1 regulatory subunit 13 like)
- PIKFYVE (phosphoinositide kinase, FYVE-type zinc finger containing)
- SCN5A (sodium voltage-gated channel alpha subunit 5)
- NTF3 (neurotrophin 3)
- MYH11 (myosin heavy chain 11)
- DES (desmin)
- RB1CC1 (RB1 inducible coiled-coil 1)
- CHGA (chromogranin A)
- NOS3 (nitric oxide synthase 3)
- FKBP1A (FKBP prolyl isomerase 1A)
- PTGER4 (prostaglandin E receptor 4)
- MYH6 (myosin heavy chain 6)
- HMOX1 (heme oxygenase 1)
- PDGFB (platelet derived growth factor subunit B)
- VCAN (versican)
- GJA1 (gap junction protein alpha 1)
- ESR2 (estrogen receptor 2)
- CAV3 (caveolin 3)
- HOXB4 (homeobox B4)
- MYBPC3 (myosin binding protein C3)
- TGFB2 (transforming growth factor beta 2)
- MMP2 (matrix metallopeptidase 2)
- PHC1 (polyhomeotic homolog 1)
- NCF1 (neutrophil cytosolic factor 1)
- ACE2 (angiotensin converting enzyme 2)
- SOD2 (superoxide dismutase 2)
- CAV1 (caveolin 1)
- BAZ1B (bromodomain adjacent to zinc finger domain 1B)
- CSRP3 (cysteine and glycine rich protein 3)
- GAB1 (GRB2 associated binding protein 1)
- KLF15 (KLF transcription factor 15)
- GAA (alpha glucosidase)
- NPR1 (natriuretic peptide receptor 1)
- FES (FES proto-oncogene, tyrosine kinase)
- FGFR1 (fibroblast growth factor receptor 1)
- CKMT2 (creatine kinase, mitochondrial 2)
- FBLN5 (fibulin 5)
- SLCO2A1 (solute carrier organic anion transporter family member 2A1)
- SPEG (striated muscle enriched protein kinase)
- FGF9 (fibroblast growth factor 9)
- FGF16 (fibroblast growth factor 16)
- TBX20 (T-box transcription factor 20)
- NOL3 (nucleolar protein 3)
- YWHAE (tyrosine 3-monooxygenase/tryptophan 5-monooxygenase activation protein epsilon)
- HAND2 (heart and neural crest derivatives expressed 2)
- ADAM19 (ADAM metallopeptidase domain 19)
- MYL7 (myosin light chain 7)
- ADIPOQ (adiponectin, C1Q and collagen domain containing)
- LDB3 (LIM domain binding 3)
- PDLIM5 (PDZ and LIM domain 5)
- LTBP4 (latent transforming growth factor beta binding protein 4)
- PDLIM3 (PDZ and LIM domain 3)
- MYL2 (myosin light chain 2)
- MRTFA (myocardin related transcription factor A)
- BCL6 (BCL6 transcription repressor)
- MYOZ2 (myozenin 2)
- ZMPSTE24 (zinc metallopeptidase STE24)
- IL6 (interleukin 6)
- AGTR2 (angiotensin II receptor type 2)
- NPRL3 (NPR3 like, GATOR1 complex subunit)
- MIR22 (microRNA 22)
- PDGFRB (platelet derived growth factor receptor beta)
- ATP2A2 (ATPase sarcoplasmic/endoplasmic reticulum Ca2+ transporting 2)
- SLC4A1 (solute carrier family 4 member 1 (Diego blood group))
- HBEGF (heparin binding EGF like growth factor)
- NGF (nerve growth factor)
- IGF2R (insulin like growth factor 2 receptor)
- HEY2 (hes related family bHLH transcription factor with YRPW motif 2)
- LAMA4 (laminin subunit alpha 4)
- CRK (CRK proto-oncogene, adaptor protein)
- ADRA2B (adrenoceptor alpha 2B)
- FBN1 (fibrillin 1)
- TIMP3 (TIMP metallopeptidase inhibitor 3)
- RXRA (retinoid X receptor alpha)
- ACKR3 (atypical chemokine receptor 3)
- ADGRG6 (adhesion G protein-coupled receptor G6)
- TTN (titin)
- EDN1 (endothelin 1)
- NTRK3 (neurotrophic receptor tyrosine kinase 3)
- YWHAQ (tyrosine 3-monooxygenase/tryptophan 5-monooxygenase activation protein theta)
- SLC6A6 (solute carrier family 6 member 6)
- SSR1 (signal sequence receptor subunit 1)
- MOSPD3 (motile sperm domain containing 3)
- PNPLA2 (patatin like domain 2, triacylglycerol lipase)
- PAX3 (paired box 3)
- PLCE1 (phospholipase C epsilon 1)
- SEMA3A (semaphorin 3A)
- LMNA (lamin A/C)
- NRG1 (neuregulin 1)
- HOXA3 (homeobox A3)
- IGHMBP2 (immunoglobulin mu DNA binding protein 2)
- POLG (DNA polymerase gamma, catalytic subunit)

Link: http://www.informatics.jax.org/searches/Phat.cgi?id=MP:0008022
